# 'de novo' CTP biosynthetic process

Organism: Saccharomyces cerevisiae S288C
Source: Gene Ontology annotations
Aspect: biological process
Evidence codes: IEA electronic annotation

The chemical reactions and pathways resulting in the formation of cytidine 5'-triphosphate (CTP) from simpler components.

Genes annotated directly (2):
- URA7 (CTP synthase URA7): involved in, IEA
- URA8 (CTP synthase URA8): involved in, IEA

Identifier: GO:0044210
Synonyms: 'de novo' cytidine 5'-triphosphate biosynthetic process
Parent terms: is a CTP biosynthetic process
